PMC7794017 F1
Homo sapiens, Enrichr library PFOCR Pathways 2023

Study: PMC7794017
Set type: genes read from a pathway figure of a published paper
Resource: https://pfocr.wikipathways.org/

Genes (12):
- MYC (MYC proto-oncogene, bHLH transcription factor)
- RYK (receptor like tyrosine kinase)
- NR1I4 (nuclear receptor subfamily 1 group I member 4)
- CA2 (carbonic anhydrase 2)
- GSK3B (glycogen synthase kinase 3 beta)
- CCND1 (cyclin D1)
- APC (APC regulator of Wnt signaling pathway)
- PLP2 (proteolipid protein 2)
- LRP5 (LDL receptor related protein 5)
- MMP7 (matrix metallopeptidase 7)
- LRP6 (LDL receptor related protein 6)
- RHOA (ras homolog family member A)
